Organism: Saccharomyces cerevisiae S288C
Source: Saccharomyces Genome Database phenotype annotations

Genes whose perturbation gives this phenotype (21):
- GRX6 (glutathione-disulfide reductase GRX6): null, classical genetics PMID:18400945
- TRA1 (histone acetyltransferase TRA1): null, classical genetics PMID:36315064
- TSA1 (thioredoxin peroxidase TSA1): null, classical genetics PMID:10681558
- UBA4 (Uba4p): null, classical genetics PMID:14555475
- PRX1 (thioredoxin peroxidase PRX1): null, classical genetics PMID:10681558
- VHR1 (Vhr1p): null, classical genetics PMID:25887987
- LTV1 (ribosome biogenesis protein LTV1): null, classical genetics PMID:15611164
- PPA2 (inorganic diphosphatase PPA2): null, classical genetics PMID:27523597
- ZWF1 (glucose-6-phosphate dehydrogenase): null, classical genetics PMID:2269430; null, classical genetics PMID:16914749
- HSP31 (glutathione-independent methylglyoxalase): null, classical genetics PMID:17395014
- URM1 (ubiquitin-related modifier URM1): null, classical genetics PMID:14555475
- NST1 (Nst1p): null, classical genetics PMID:34347506
- YAR1 (Yar1p): null, classical genetics PMID:15611164
- DOT5 (thioredoxin peroxidase DOT5): null, classical genetics PMID:10681558
- CDC48 (AAA family ATPase CDC48): reduction of function, classical genetics PMID:16234241
- AHP1 (thioredoxin peroxidase AHP1): null, classical genetics PMID:10681558; null, classical genetics PMID:14555475
- GND1 (phosphogluconate dehydrogenase (decarboxylating) GND1): null, classical genetics PMID:16914749
- SWI6 (transcriptional regulator SWI6): null, classical genetics PMID:21147769
- SED1 (Sed1p): null, classical genetics PMID:9485599
- MDL1 (ATP-binding cassette permease MDL1): overexpression, classical genetics PMID:12875842
- STB5 (Stb5p): null, classical genetics PMID:16914749

Phenotype: oxidative stress resistance: decreased (1,1'-azobis(N,N-dimethylformamide))
Parent terms: is a oxidative stress resistance: decreased
